RNF144A
Homo sapiens, miEAA, NPInter mature

microRNAs (42):
hsa-miR-101-3p, hsa-miR-1270, hsa-miR-128-3p, hsa-miR-1291, hsa-miR-142-3p, hsa-miR-1537-3p, hsa-miR-15b-3p, hsa-miR-16-2-3p, hsa-miR-1910-5p, hsa-miR-195-3p, hsa-miR-2052, hsa-miR-20a-3p, hsa-miR-216a-3p, hsa-miR-216b-5p, hsa-miR-24-1-5p, hsa-miR-24-2-5p, hsa-miR-27a-3p, hsa-miR-27b-3p, hsa-miR-2909, hsa-miR-302b-3p, hsa-miR-3065-3p, hsa-miR-3152-3p, hsa-miR-3156-5p, hsa-miR-3163, hsa-miR-3180-3p,
hsa-miR-338-3p, hsa-miR-361-3p, hsa-miR-3681-3p, hsa-miR-4264, hsa-miR-487b-3p, hsa-miR-493-3p, hsa-miR-499a-3p, hsa-miR-500a-3p, hsa-miR-513a-3p, hsa-miR-548d-3p, hsa-miR-548s, hsa-miR-551b-3p, hsa-miR-570-3p, hsa-miR-620, hsa-miR-624-3p, hsa-miR-656-3p, hsa-miR-888-3p
